Trypanosoma Cruzi
Homo sapiens, Enrichr library PhenGenI Association 2021

Set type: genes mapped to variants associated with a trait
Resource: https://www.ncbi.nlm.nih.gov/gap/phegeni

Genes (333):
ABCA12, ABCB5, ADAM22, ADARB2, ADH1C, ADH7, ALDH1L1, ALDH1L1-AS2, ARRDC5, ASIC2, ASXL3, ATF7IP2, ATP5MGP3, ATP6V1G1P7, ATXN1, ATXN8OS, BAK1, BCRP2, BET1, BNIP3P27, C12orf56, C1orf141, C1QTNF6, C1QTNF7, CACNA2D4,
CADPS2, CAMTA1, CAPN11, CAPZA3, CASD1, CAV1, CCDC15, CDH19, CEP95, CES5A, CFL1P7, CHCHD2P9, CHL1, CHST1, CICP17, CLEC14A, CNR1, CNTN6, COL11A1, COL13A1, COL14A1, COL1A2, COL26A1, COP1P1, CPZ,
CSF2, CSMD1, CTNND2, CYP4A11, CYP4X1, CYRIA, DAB1, DBF4, DBIP1, DCN, DGKB, DGKH, DIRAS1, DLG2, DLGAP1, DNAAF10, DNAJA1P5, DNPH1, DOCK11P1, DOCK4, DOCK4-AS1, DYNC1I1, DYSF, EGFEM1P, EIF3IP1,
ELK1P1, EMILIN2, EMP2, EMX2OS, F13A1, F3, FADD, FAM133CP, FAM170A, FAM184B, FARSA, FBN2, FBXL22, FDFT1, FRMD4A, FSCB, FZD1, FZD8, GAPDHP68, GAPLINC, GJB7, GJD4, GNG7, GPA33, GPR158,
GRAMD2B, GRIA1, GRIA4, HDAC9, HEPN1, HMCN1, HMGN2P37, HMGN3-AS1, HMX1, HNRNPA3P12, HS3ST4, HSPB8, HTR1A, HTR1B, HUNK, IFFO2, IGSF11, ILRUN, IMMP2L, IMPG1, INHBA, ISCA1P1, ISX, IVL, IZUMO3,
JUP, KALRN, KATNBL1P2, KAZN, KCNMB3, KIAA1755, KIF13B, KRT18P24, KRT8P1, KRTAP11-1, KRTAP19-8, LARGE-AS1, LARP7P4, LDLRAD1, LHX5, LINC00158, LINC00426, LINC00470, LINC00624, LINC00701, LINC00844, LINC01030, LINC01216, LINC01234, LINC01340,
LINC01350, LINC01482, LINC01619, LINC02903, LOC100507291, LOC101927043, LOC101927494, LOC101927697, LOC101928524, LOC102724125, LOC286059, LPIN2, LRIG1, LRRC4C, LUZP2, LZTS2, MACROH2A2, MAGI2, MCFD2P1, MET, METTL4, MGAT4C, MGST1, MIR137HG, MIR155HG,
MIR3924, MIR3974, MIR4418, MIR4642, MIR4675, MIR5011, MIR548AE1, MIR5683, MIR592, MIR6503, MIR7853, MITF, MRAS, MRPS35P1, MRPS36P1, MS4A4A, MTCL1P1, MTND2P8, MTND4P3, MTND5P30, MYCN, MYPN, NAMA, NCAM1, NDC80,
NEBL, NEK5, NELL1, NFIC, NIPA2P1, NPAS3, NPM1P23, NR1D2, NR4A2, NR4A3, NRG1, NUDCD1, OLFML2B, OTUD7A, P3H4, P4HA2-AS1, PCOLCE2, PDGFRL, PFKP, PGAM1P1, PHACTR1, PLA2G4F, PLIN3, PLK2, PLS1,
PLSCR5, PMS2CL, PNO1, POM121L12, PPFIA1, PPHLN1, PPIL2, PPP3CA, PRR16, PTGER2, PTGES3L-AARSD1, PTMAP8, PTPN9, PTPRD, RAC1P6, RAMP3, RANBP3L, RAP1GAP2, RBP1, RGS6, RNA5SP125, RNA5SP144, RNA5SP181, RNA5SP231, RNA5SP273,
RNF133, RPL21P71, RPL23AP44, RPL36AP40, RPL7P45, RPL7P6, RPL9P19, RPS12P10, RPS14P9, RPS27AP7, RPS28P8, RPSAP32, RPSAP37, RPSAP42, RPSAP50, RUNDC3B, SCARNA27, SERF1AP1, SERPINB5, SGMS1, SHISA9, SLC27A6, SLC29A1, SLC35B3, SLC5A11,
SLC8A1, SLC9A9, SLCO1B1, SMAP2, SMIM8, SNORD123, SOD3, SPRED1, SPRR4, SPRY4, SPTB, STAG3L4, STK11, SUGCT, SUMF2, SUPT3H, SV2C, SYT9, TAF9P3, TAS2R1, TERF1P3, TFEC, TGM2, THBD, THEMIS3P,
THSD4, TIAM1, TIMM17BP1, TJAP1, TLE4, TMCO5A, TNFAIP3, TPT1P1, TRC-ACA1-1, TRHR, TRPC1, TUBA3GP, TUSC1, TXNDC16, UBE2L5, UBR4, USP3-AS1, UTP14C, VENTXP7, VN1R18P, WIPF2, YES1, ZBTB40, ZBTB9, ZC3H12C,
ZFYVE28, ZNF184, ZNF208, ZNF396, ZNF536, ZNF800, ZNF804A, ZWINT
